Organism: Homo sapiens
Source: Harmonizome dataset HuGE Navigator Gene-Phenotype Associations
Set type: phenotype
Association: gene-phenotype associations by automated GWAS curation
Measurement: genetic association by text-mining

Genes (7):
- IDH2 (isocitrate dehydrogenase (NADP(+)) 2)
- CYP3A4 (cytochrome P450 family 3 subfamily A member 4)
- IDH1 (isocitrate dehydrogenase (NADP(+)) 1)
- TET2 (tet methylcytosine dioxygenase 2)
- CYP3A5 (cytochrome P450 family 3 subfamily A member 5)
- ABCB1 (ATP binding cassette subfamily B member 1)
- SLCO1B3 (solute carrier organic anion transporter family member 1B3)

Set: Lymphoma, T-Cell, Peripheral
